microRNA set: regulation of meiotic nuclear division
Species: Homo sapiens
Database: miEAA, miRPathDB GO Biological process mature

microRNAs (1):
- hsa-miR-4328
